Organism: Schizosaccharomyces pombe
Source: PomBase single-locus phenotype annotations

Genes whose perturbation gives this phenotype (3):
- gpa2 (heterotrimeric G protein alpha-2 subunit Gpa2): gpa2-R176H (amino_acid_mutation, Not assayed or wild type, Substance quantification) PMID:11461899
- cgs2 (dual-specifity cAMP/cGMP phosphodiesterase Cgs2): cgs2-1 (unknown, Not assayed or wild type, Substance quantification) PMID:1657594; cgs2delta (deletion, Substance quantification) PMID:1318497; cgs2delta (deletion, Substance quantification) PMID:11461899
- cyr1 (adenylate cyclase): cyr1+ (wild_type, Overexpression, Substance quantification) PMID:1863602

Further genes annotated to more specific terms (1):
pka1

Phenotype: increased cellular cAMP level
A cell phenotype in which the amount of cyclic AMP measured in a cell is higher than normal.
Identifier: FYPO:0001661
Synonyms: increased cellular cAMP level during vegetative growth; increased cellular cyclic AMP level
Parent terms: is a increased level of substance in cell during vegetative growth; is a altered cellular cAMP level
Child terms with annotated genes: increased cellular cAMP level during glucose starvation (1); increased cellular cAMP level during cellular response to glucose stimulus (2)
